endochitinase activity
Escherichia coli K-12, Gene Ontology annotations

Catalysis of the hydrolysis of nonterminal (1->4)-beta linkages of N-acetyl-D-glucosamine (GlcNAc) polymers of chitin and chitodextrins. Typically, endochitinases cleave randomly within the chitin chain.

Identifier: GO:0008843
Synonyms: 1,4-beta-poly-N-acetylglucosaminidase; chitinase; chitodextrinase; poly-beta-glucosaminidase
Parent terms: is a chitinase activity
Aspect: molecular function
Evidence codes: IBA biological aspect of ancestor; IDA direct assay; IEA electronic annotation

Genes annotated directly (1):
- chiA (endochitinase): enables, IDA PMID:10760150; IDA PMID:33794535; IEA; IBA
